# teniposide

Organism: Homo sapiens
Source: DSigDB
Evidence: PubChem bioassay activity

Targets (16):
- APOBEC3F (apolipoprotein B mRNA editing enzyme catalytic subunit 3F): Potency 11.1556 uM
- AR (androgen receptor): Ratio Potency (uM) 0.268325 uM; AR Potency (uM) 2.7644 uM
- ATM (ATM serine/threonine kinase): Potency 35.4813 uM
- ESR1 (estrogen receptor 1): Ratio Potency (uM) 1.69301 uM; Potency 6.74 uM
- JAK2 (Janus kinase 2)
- KCNQ1 (potassium voltage-gated channel subfamily Q member 1)
- MDM2 (MDM2 proto-oncogene)
- MDM4 (MDM4 regulator of p53)
- MITF (melanocyte inducing transcription factor)
- NCOA1 (nuclear receptor coactivator 1): IC50 0.04917 uM; IC50 0.4431 uM
- NCOA3 (nuclear receptor coactivator 3): IC50 0.09126 uM; IC50 0.09299 uM; IC50 0.4 uM
- NR3C1 (nuclear receptor subfamily 3 group C member 1): Ratio Potency (uM) 3.18904 uM
- NR5A1 (nuclear receptor subfamily 5 group A member 1)
- NR5A2 (nuclear receptor subfamily 5 group A member 2)
- PAX8 (paired box 8)
- TDP1 (tyrosyl-DNA phosphodiesterase 1): Potency 0.0231 uM; Potency 0.0259 uM; Potency 0.0116 uM; Potency 0.013 uM
